Curated Gene Ontology annotations of one organism
Evidence codes: EXP inferred from experiment; ISS sequence or structural similarity

glycerol kinase activity (molecular function, GO:0004370)
- glpK (Glycerol kinase): enables, ISS

protein homodimerization activity (molecular function, GO:0042803)
- hemF (Oxygen-dependent coproporphyrinogen-III oxidase): enables, ISS

trans-L-3-hydroxyproline dehydratase activity (molecular function, GO:0050346)
- Spea_1705 (Protein Spea_1705): enables, EXP PMID:24980702

transaldolase activity (molecular function, GO:0004801)
- tal (Transaldolase): enables, ISS

glycerol metabolic process (biological process, GO:0006071)
- glpK: involved in, ISS

Organism: Shewanella pealeana ATCC 700345
